heart-hand syndrome, Slovenian type
Homo sapiens, GenCC gene-disease validity submissions

Identifier: MONDO:0012417

Genes (1):
- LMNA (lamin A/C): limited (autosomal dominant, Ambry Genetics); strong (autosomal dominant, Labcorp Genetics (formerly Invitae)) PMID:15996213 PMID:18611980; supportive (autosomal dominant, Orphanet) PMID:18611980; moderate (autosomal dominant, G2P)
